Pulmonary lymphangioleiomyomatosis
Homo sapiens, DisGeNET, all sources

UMLS: C0349649
Class: Neoplastic Process

Score below 0.1, mostly text-mined (12):
TSC2, TSC1, ESR1, ANXA6, EGFR, MTOR, PGR, REN, RPS6, STAT3, CD274, UBASH3B
